Relations of Homo sapiens C1orf115 in curated interaction databases, through Pathway Commons

C1orf115 interacts with ANKS3 (BioGRID) [PMID 33961781]; APP (BioGRID) [PMID 21832049]; CLNS1A (BioGRID) [PMID 33961781]; COPRS (BioGRID) [PMID 33961781]; FAT3 (BioGRID) [PMID 33961781]; FBXO11 (BioGRID) [PMID 33961781]; FBXO7 (BioGRID) [PMID 27503909]; IPO7 (BioGRID) [PMID 33961781]; KCMF1 (BioGRID) [PMID 33961781]; LRRC1 (BioGRID) [PMID 33961781]; MKS1 (BioGRID) [PMID 33961781]; NCS1 (BioGRID) [PMID 33961781]; PRMT5 (BioGRID) [PMID 33961781]; RIOK1 (BioGRID) [PMID 33961781]; SMYD2 (BioGRID) [PMID 33961781]; TOP2A (BioGRID) [PMID 33961781]; TUBA4A (BioGRID) [PMID 33961781]; TUBB3 (BioGRID) [PMID 33961781]; TUBB8 (BioGRID) [PMID 33961781]; UBR4 (BioGRID) [PMID 33961781]; UBR5 (BioGRID) [PMID 33961781]; WDR77 (BioGRID) [PMID 33961781].